# Disorganized Extraembryonic Tissue MP:0002582

Organism: Mus musculus
Source: Enrichr library MGI Mammalian Phenotype Level 4 2024
Set type: genes associated with a phenotype
Resource: http://www.informatics.jax.org/

Genes (23):
Brca1 Nf2 Hnf1b Mapk1 Adamts9 Tfap2c Dab2 Pofut2 Acvr1b Tsg101 Ugcg Bmpr2 Arc Cul3 Tln1 Nanog Gins1 Mtch2 Cul4b Htt Mrps25 Med28 Smad4
